glycine-tRNA ligase activity
Canis lupus familiaris, Gene Ontology annotations

Catalysis of the reaction: ATP + glycine + tRNA(Gly) = AMP + diphosphate + glycyl-tRNA(Gly).

Identifier: GO:0004820
Synonyms: glycyl-tRNA synthetase activity
Parent terms: is a aminoacyl-tRNA ligase activity
Aspect: molecular function
Evidence codes: IBA biological aspect of ancestor; IEA electronic annotation

Genes annotated directly (1):
- GARS1 (glycyl-tRNA synthetase 1): enables, IEA; IBA
